Gene list: Progressive Bulbar Palsy
Species: Homo sapiens
Database: Harmonizome dataset DisGeNET Gene-Disease Associations
Link: https://www.disgenet.org/browser/0/1/0/C0030442
Set type: disease
Association: gene-disease associations curated from genetic association studies
Measurement: genetic association by data aggregation from genome-wide association and other genetic association studies

Genes (9):
- LAMC2 (laminin subunit gamma 2)
- GAL3ST1 (galactose-3-O-sulfotransferase 1)
- SOD1 (superoxide dismutase 1)
- SLC52A3 (solute carrier family 52 member 3)
- GSTP1 (glutathione S-transferase pi 1)
- IGFALS (insulin like growth factor binding protein acid labile subunit)
- SLC35A1 (solute carrier family 35 member A1)
- CSF2 (colony stimulating factor 2)
- CASZ1 (castor zinc finger 1)
